Compound: Imperatorin
Species: Homo sapiens
Database: Probes & Drugs

Targets (7):
- ABCB1 (ATP binding cassette subfamily B member 1): cellular pActivity 4.55
- ALDH1A1 (aldehyde dehydrogenase 1 family member A1): biochemical pActivity 4.55
- BACE1 (beta-secretase 1): biochemical pActivity 4.28
- CYP1B1 (cytochrome P450 family 1 subfamily B member 1): biochemical pActivity 6.0
- CYP3A4 (cytochrome P450 family 3 subfamily A member 4): biochemical pActivity 5.3
- FBXO3 (F-box protein 3): biochemical pActivity 4.78
- GAA (alpha glucosidase): biochemical pActivity 4.55
